# LINC01419 (long independently transcribed non-coding RNA 1419)

Organism: Homo sapiens
Source: LncTarD

Positively regulated targets (2):
- EZH2 (enhancer of zeste 2 polycomb repressive complex 2 subunit): Hepatocellular carcinoma, interact with protein, cell proliferation(+);cell migration(+); PMID 32522890
- RCCD1 (RCC1 domain containing 1): Lung adenocarcinoma, ceRNA(miR-519b-3p), cell proliferation(+);cell migration(+);cell invasion(+); PMID 31582214

Negatively regulated targets (1):
- RECK (reversion inducing cysteine rich protein with kazal motifs): Hepatocellular carcinoma, DNA methylation, cell growth(+);cell migration(+); PMID 32522890
